Organism: Homo sapiens
Source: Harmonizome dataset GO Biological Process Annotations
Set type: biological process
Association: gene-biological process associations from curated gene annotations
Measurement: association by literature curation

Genes (12):
ARHGEF2, BIRC2, BIRC3, CASP8, CFLAR, FADD, MAP3K7, RBCK1, RIPK1, RIPK3, SLC25A4, YBX3

Set: regulation of necroptotic process
Any process that modulates the rate, frequency or extent of a necroptotic process, a necrotic cell death process that results from the activation of endogenous cellular processes, such as signaling involving death domain receptors or Toll-like receptors. (Gene Ontology, GO_0060544)
Link: http://amigo.geneontology.org/amigo/term/GO:0060544
